COP_75, allen brain
Homo sapiens, Human Reference Atlas ASCT+B tables

Located in: brain
Organ: allen brain
References: Siletti, Kimberly et al. 2022. "Transcriptomic diversity of cell types across the adult human brain." bioRxiv. https://doi.org/10.1101/2022.10.12.511898; https://doi.org/10.1101/2022.10.12.511898

Gene markers (2):
C1QTNF5, FOLR1
